Gene set: PMC8600817-12951 2021 1120 MOESM2 ESM.xlsx-Table S4-Table S4 Pan PPAR-iMSC-EV-induced Differentially Expressed Genes In Fatty Acid-Treated HepG2 Cells PPARA
Species: Homo sapiens
Database: Enrichr library Rummagene transcription factors
Study: PMC8600817
Set type: gene sets mined from supplementary tables of open-access papers
Resource: https://rummagene.com/

Genes (421):
CD48, NFKB2, FANK1, MAP6, BTN2A3P, OR1D5, OR4F17, KRT40, KRT83, KIR2DS4, KRTAP10-8, SEMA3E, ETV3L, IFNA17, IFNA8, DPPA5, KATNBL1, BTN2A1, OR4F3, NAIP, OR2A1, TPM3, ZC3H12A, ST3GAL4, TMEM183A,
RELB, SPRR2B, ASB9, EXTL1, KIR3DL2, KCNH2, NT5M, GBP3, LILRA1, SULT1C4, LBX2, WHAMM, EPB41L1, ADH1B, LCE3B, YPEL2, KRTAP12-2, CGB5, NUDT10, IFNA7, ULBP1, OR10Q1, KIR2DS1, RASL12, TULP2,
FCGR3A, FBXW10, LAYN, SSX3, IFITM2, LILRB5, IFNA1, AMELY, PMFBP1, PUS7L, INSL6, CLNK, GSTA2, SCN8A, CNTNAP3C, GBP1, KRTAP10-3, IFNA2, SULT1A4, MLANA, PMCH, OR2J3, SSX9P, CLHC1, POLR2J2,
IFNA6, KIR2DP1, SRGN, OLFM3, GRAP, KRTAP10-10, OR2L5, ZNF709, OR1F1, OR5B3, ACSM1, IFITM3, IL6, SLC12A8, KRTAP10-11, APOLD1, KRTAP12-3, EDDM3B, ATG9A, CCL28, ZNF121, FAH, TRPV5, MT-ND2, LHX9,
ANXA2P2, POLI, KRTAP10-2, KIR2DL5A, CD177, CTSO, SPRR1A, CLEC4G, OR1F2P, LILRA6, POLR2J3, ARSK, ACSS3, TELO2, ZNF451, PLP1, CEP295NL, IFIT2, LILRA4, H3C15, ULBP3, IFNA14, POM121C, CNTNAP3B, PRDM11,
LHB, CFAP276, RIPK4, FOS, LYRM4, MSH2, SLC9B1, TPTE, H2AC4, S100B, H3C14, KIR2DS5, SNRPN, TEX36, SSTR5, KCNAB1, NSUN5, PTH2R, CIBAR2, VN1R2, PMCHL1, ONECUT3, OR2A7, GIMAP7, ADRA2A,
KIR2DL4, NFKBIA, OR4F5, GH1, SSX6P, TBC1D19, TLX3, PYY3, RPL10L, SPRR2G, SHC2, SUN5, CSHL1, SPRR2F, OR2L3, NUDT11, BTN2A2, TPTE2, GATA2, MT2A, BBLN, DUT, EXO5, FCGR3B, KRTAP10-5,
KIR2DL3, NUDT2, OR5A1, BRICD5, ANXA2, KRTAP10-4, SSX5, CGB2, DAZ2, KIR3DP1, GH2, NSUN5P2, OR4D2, GSTA3, CMA1, MASTL, CSH2, IQCF5, CGB7, SMOC1, KLK4, SLAMF7, RASL10A, HEMGN, SLC22A7,
PDCD1, GBP2, KIR2DL5B, CXADR, IFNA10, TMEM183BP, OR7A2P, KIR3DL1, LCE3C, SULT1A2, SMPD4, GSTA1, SPRR2A, HSPA12B, OR1L6, SPIN4, KRT33A, KIR2DL1, FAM86B1, NANP, IFNA5, KDM5D, CADM2, SULT1C3, CYP2B6,
TLR9, SLC1A1, OR2V1, SPRR2E, PPP1R2, KRTAP10-1, LCE3D, KRT14, PSMB11, PNLIPRP1, AOC2, DGKK, BSX, ATAD3A, OR2L8, IFNA4, RNF31, OSM, KRTAP10-6, ADH1C, POLR2J, MMP7, RANBP6, LELP1, L3MBTL3,
OR2A4, DCHS1, OR4C16, SSX1, KIR2DS3, SLC17A1, ACY3, IL1A, H3C2, DAZ4, MT-CYB, HSPA12A, H2AC8, IFNA21, NAT8, KLHL31, OR4F29, MRAS, PPP1R2P1, KIF4A, KRTAP10-9, IRF8, CEP152, PPP1R2B, SSX4,
FAM86B2, LILRB2, UBAP1L, DNM3, CSH1, GRIK2, APOC1, TP53I11, SPRR2D, MBL2, OR1D2, CEBPD, SSX8P, OR2A2, SSX2, SPDYA, OR2L2, CFP, MOG, SULT1A1, OR1L4, CARS2, DAZ1, MGAM2, LRRN3,
KIR3DL3, ANXA9, SLC11A1, CD300E, OR4F16, VWA5B1, ATAD3C, DEFB4B, OR4F21, KRTAP10-12, CXCL5, PRKAR1B, EDDM3A, RESP18, KIR3DS1, RANBP2, FBXW10B, H3C13, EVX1, OR2J2, VN1R3, PLEK2, NAT8B, SSX7, DEFB4A,
FASTKD3, PPP2R5C, LCE3E, PPIP5K1, GRAPL, LILRA2, CGB3, ZNF607, SNURF, CCL1, POM121B, RSPH3, PTX3, PPP2R2B, INHBA, OR4F4, CELA3A, CGB1, SSX2B, SYNE3, MPLKIP, MARCHF11, PYY, OLFML2A, ZUP1,
DAZL, OR2A42, OR2K2, RAB32, KIF4B, TNNI1, ULBP2, SAMD4A, BTBD8, CELA3B, MMP3, AMELX, BCL6B, LYG1, OR2J1, SYT14, RP9, CDH22, DAZ3, TPD52L3, ERICH4, CXCL6, GPR139, SSX4B, GPR119,
TNFAIP3, IFNA16, OR1D4, ZBTB8A, SERPINA7, SLA2, EEF2KMT, NSA2, ZNF648, HSD17B13, PAPOLB, HYDIN, LCE3A, LILRA3, CYP11B1, PMCHL2, TWIST2, GSTA5, CYP11B2, KIR2DL2, FAM124B, PTCHD1, SYNDIG1L, SULT1A3, LILRB1,
SAP25, EBF1, KIF5A, MT1X, ATAD3B, HPF1, CGB8, GMPR, POM121, CSDC2, IFNA13, HSPB3, KIR2DS2, ZNF880, POPDC2, ADH1A, LTB4R2, CNTNAP3, SPDYE4, ESPN, NIPA1
